Organism: Drosophila melanogaster
Source: FlyEnrichr library GO Biological Process GeneRIF Predicted zscore
Set type: genes predicted for the term from their co-expression with genes already linked to it

Genes (32):
Art1, awd, beta-PheRS, Cbs, Ccdc56, Debcl, dj-1beta, eIF2gamma, eIF3e, Fdh, Gtpx, Lrpprc2, mEFTu1, Mer, Mtpalpha, Mtpbeta, Nap1, Ns1, Ns2, Nup44A, Nurf-38, parvin, Prx3, Rack1, RFeSP,
RpL23A, Scsalpha1, scu, Sec61alpha, Sod2, TFAM, Trxr1

Gene list: succinate transport (GO:0015744)
